Organism: Mus musculus
Source: miEAA, GO Annotations indirect mature

microRNAs (6):
mmu-miR-3057-3p mmu-miR-3103-3p mmu-miR-188-3p mmu-miR-186-5p mmu-miR-703 mmu-miR-5110

microRNA set: negative regulation of DNA helicase activity (GO:1905775)
